Organism: Mus musculus
Source: Gene Ontology annotations
Aspect: molecular function
Evidence codes: IDA direct assay; IEA electronic annotation; IMP mutant phenotype; ISO sequence orthology

Genes annotated directly (9):
- Htr1b (5-hydroxytryptamine (serotonin) receptor 1B): enables, ISO
- Cacnb2 (calcium channel, voltage-dependent, beta 2 subunit): enables, IDA (occurs in photoreceptor ribbon synapse) PMID:11980879; IDA (occurs in retina) PMID:11980879; IMP (occurs in photoreceptor ribbon synapse) PMID:11980879; IMP (occurs in retina) PMID:11980879
- Tspoap1 (TSPO associated protein 1): enables, IDA (occurs in calyx of Held) PMID:26402606; IDA (occurs in glutamatergic synapse; occurs in brainstem) PMID:26402606; IDA (occurs in glutamatergic synapse; occurs in hippocampal formation) PMID:26402606; IMP (occurs in calyx of Held) PMID:26402606; 3 more
- Rimbp2 (RIMS binding protein 2): enables, IDA (occurs in calyx of Held) PMID:26402606; IDA (occurs in glutamatergic synapse; occurs in brainstem) PMID:26402606; IDA (occurs in glutamatergic synapse; occurs in hippocampal formation) PMID:26402606; IMP (occurs in calyx of Held) PMID:26402606; 3 more
- Cacna1e (calcium channel, voltage-dependent, R type, alpha 1E subunit): enables, ISO
- Cacna1d (calcium channel, voltage-dependent, L type, alpha 1D subunit): enables, IDA (occurs in cochlear hair cell ribbon synapse) PMID:10929716; IMP (occurs in cochlear hair cell ribbon synapse) PMID:10929716
- Cacna1a (calcium channel, voltage-dependent, P/Q type, alpha 1A subunit): enables, IDA (occurs in glutamatergic synapse; occurs in cerebral cortex) PMID:25741235; IMP (occurs in glutamatergic synapse; occurs in cerebral cortex) PMID:25741235
- Cacna1b (calcium channel, voltage-dependent, N type, alpha 1B subunit): enables, ISO
- Cacnb4 (calcium channel, voltage-dependent, beta 4 subunit): enables, IDA (occurs in glutamatergic synapse; occurs in dorsal plus ventral thalamus) PMID:10322048; IMP (occurs in glutamatergic synapse; occurs in dorsal plus ventral thalamus) PMID:10322048

GO term: voltage-gated calcium channel activity involved in regulation of presynaptic cytosolic calcium levels
Regulation of presynaptic cytosolic calcium ion concentrations via the action of voltage-gated calcium ion channels.
Identifier: GO:0099626
Synonyms: voltage-gated calcium channel activity involved in regulation of presynaptic cytosolic calcium levels
Parent terms: is a voltage-gated calcium channel activity involved in regulation of cytosolic calcium levels
